Organism: Homo sapiens
Source: Enrichr library Rummagene signatures
Set type: gene sets mined from supplementary tables of open-access papers
Resource: https://rummagene.com/

Labelled up (67):
- ATF4 (activating transcription factor 4)
- BRCA1 (BRCA1 DNA repair associated)
- BRD7 (bromodomain containing 7)
- CARM1 (coactivator associated arginine methyltransferase 1)
- CBX5 (chromobox 5)
- CCND1 (cyclin D1)
- CEBPA (CCAAT enhancer binding protein alpha)
- CEBPB (CCAAT enhancer binding protein beta)
- CLOCK (clock circadian regulator)
- CREB1 (cAMP responsive element binding protein 1)
- CREBBP (CREB binding lysine acetyltransferase)
- CTNNB1 (catenin beta 1)
- EGR1 (early growth response 1)
- EP300 (EP300 lysine acetyltransferase)
- EPAS1 (endothelial PAS domain protein 1)
- ETS1 (ETS proto-oncogene 1, transcription factor)
- FOXC2 (forkhead box C2)
- FOXL2 (forkhead box L2)
- GATA3 (GATA binding protein 3)
- GFI1 (growth factor independent 1 transcriptional repressor)
- GLI1 (GLI family zinc finger 1)
- GMNN (geminin DNA replication inhibitor)
- HIF1A (hypoxia inducible factor 1 subunit alpha)
- HMGB1 (high mobility group box 1)
- HNF1A (HNF1 homeobox A)
- HOXA9 (homeobox A9)
- IKZF3 (IKAROS family zinc finger 3)
- IRF1 (interferon regulatory factor 1)
- IRF3 (interferon regulatory factor 3)
- IRF5 (interferon regulatory factor 5)
- IRF7 (interferon regulatory factor 7)
- KLF4 (KLF transcription factor 4)
- LHX1 (LIM homeobox 1)
- MNDA (myeloid cell nuclear differentiation antigen)
- MTPN (myotrophin)
- NFATC2 (nuclear factor of activated T cells 2)
- NFKB1 (nuclear factor kappa B subunit 1)
- NFKBIA (NFKB inhibitor alpha)
- NOTCH1 (notch receptor 1)
- NOTCH3 (notch receptor 3)
- PAX7 (paired box 7)
- POU5F1 (POU class 5 homeobox 1)
- POU5F1B (POU class 5 homeobox 1B)
- PRDM16 (PR/SET domain 16)
- PYHIN1 (pyrin and HIN domain family member 1)
- RBL1 (RB transcriptional corepressor like 1)
- REL (REL proto-oncogene, NF-kB subunit)
- RELA (RELA proto-oncogene, NF-kB subunit)
- SIRT1 (sirtuin 1)
- SMAD3 (SMAD family member 3)
- SMARCA4 (SWI/SNF related BAF chromatin remodeling complex subunit ATPase 4)
- SOX1 (SRY-box transcription factor 1)
- SOX3 (SRY-box transcription factor 3)
- SOX4 (SRY-box transcription factor 4)
- SP1 (Sp1 transcription factor)
- SP110 (SP110 nuclear body protein)
- SPI1 (Spi-1 proto-oncogene)
- SREBF1 (sterol regulatory element binding transcription factor 1)
- STAT1 (signal transducer and activator of transcription 1)
- STAT2 (signal transducer and activator of transcription 2)
- STAT4 (signal transducer and activator of transcription 4)
- TCF3 (transcription factor 3)
- TCL1A (TCL1 family AKT coactivator A)
- TP53 (tumor protein p53)
- TRIM24 (tripartite motif containing 24)
- TWIST2 (twist family bHLH transcription factor 2)
- WBP2 (WW domain binding protein 2)

Set: PMC7884048-ACEL-20-e13302-s008.xlsx-TableS2c - TF UP-Supplementary Table 2C Upstream Regulator Transcription Factor Analysis Of Upregulated DEGs
Study: PMC7884048
